Organism: Homo sapiens
Source: Enrichr library CellMarker Augmented 2021
Set type: marker genes of a cell type
Resource: http://biocc.hrbmu.edu.cn/CellMarker/

Genes (99):
- GJB4 (gap junction protein beta 4)
- CALML3 (calmodulin like 3)
- S100A2 (S100 calcium binding protein A2)
- SFN (stratifin)
- KRT14 (keratin 14)
- KLK8 (kallikrein related peptidase 8)
- KRT84 (keratin 84)
- CLCA2 (chloride channel accessory 2)
- SPRR3 (small proline rich protein 3)
- SLURP1 (secreted LY6/PLAUR domain containing 1)
- S100A7 (S100 calcium binding protein A7)
- SPRR1A (small proline rich protein 1A)
- KRT76 (keratin 76)
- SPRR1B (small proline rich protein 1B)
- KLK5 (kallikrein related peptidase 5)
- KRT77 (keratin 77)
- KLK9 (kallikrein related peptidase 9)
- KRT16P2 (keratin 16 pseudogene 2)
- LY6D (lymphocyte antigen 6 family member D)
- GRHL3 (grainyhead like transcription factor 3)
- KRT78 (keratin 78)
- SBSN (suprabasin)
- KRT17P3 (keratin 17 pseudogene 3)
- CLDN17 (claudin 17)
- KPRP (keratinocyte proline rich protein)
- SACK1C (scaffolding CK1 anchoring protein C)
- LIPK (lipase family member K)
- LGALS7 (galectin 7)
- KRT6C (keratin 6C)
- KRT16P3 (keratin 16 pseudogene 3)
- KRT15 (keratin 15)
- KLK13 (kallikrein related peptidase 13)
- FGFBP1 (fibroblast growth factor binding protein 1)
- ANXA8L1 (annexin A8 like 1)
- CALML5 (calmodulin like 5)
- PADI1 (peptidyl arginine deiminase 1)
- DSG1 (desmoglein 1)
- IL20RB (interleukin 20 receptor subunit beta)
- KRT16P6 (keratin 16 pseudogene 6)
- ANXA8 (annexin A8)
- KRT5 (keratin 5)
- SLC39A2 (solute carrier family 39 member 2)
- KRT16P5 (keratin 16 pseudogene 5)
- IVL (involucrin)
- KRT75 (keratin 75)
- KRT9 (keratin 9)
- LCE3E (late cornified envelope 3E)
- DSG3 (desmoglein 3)
- CRCT1 (cysteine rich C-terminal 1)
- KRT16 (keratin 16)
- WFDC5 (WAP four-disulfide core domain 5)
- ALOXE3 (arachidonate epidermal lipoxygenase 3)
- SPRR2E (small proline rich protein 2E)
- KRT13 (keratin 13)
- KRT17 (keratin 17)
- HEPHL1 (hephaestin like 1)
- ADGRF4 (adhesion G protein-coupled receptor F4)
- GPR87 (G protein-coupled receptor 87)
- SDR9C7 (short chain dehydrogenase/reductase family 9C member 7)
- FOXN1 (forkhead box N1)
- RPTN (repetin)
- SCEL (sciellin)
- SERPINB5 (serpin family B member 5)
- KRT16P4 (keratin 16 pseudogene 4)
- PGLYRP4 (peptidoglycan recognition protein 4)
- KRT4 (keratin 4)
- CDSN (corneodesmosin)
- LYPD3 (LY6/PLAUR domain containing 3)
- RNASE7 (ribonuclease A family member 7)
- KRT3 (keratin 3)
- IL36RN (interleukin 36 receptor antagonist)
- RAET1L (retinoic acid early transcript 1L)
- TMPRSS11F (transmembrane serine protease 11F)
- KRT6A (keratin 6A)
- SPRR4 (small proline rich protein 4)
- GJB3 (gap junction protein beta 3)
- IL38 (interleukin 38)
- PGLYRP3 (peptidoglycan recognition protein 3)
- SPRR2G (small proline rich protein 2G)
- KRT6B (keratin 6B)
- TRIM29 (tripartite motif containing 29)
- KRT33A (keratin 33A)
- IGFL1 (IGF like family member 1)
- GJB5 (gap junction protein beta 5)
- LGALS7B (galectin 7B)
- FAM25C (family with sequence similarity 25 member C)
- SERPINB13 (serpin family B member 13)
- SPRR2D (small proline rich protein 2D)
- LCE3D (late cornified envelope 3D)
- FAM25BP (family with sequence similarity 25 member B, pseudogene)
- KRTDAP (keratinocyte differentiation associated protein)
- KRT79 (keratin 79)
- PKP1 (plakophilin 1)
- KRT16P1 (keratin 16 pseudogene 1)
- CRNN (cornulin)
- SPRR2B (small proline rich protein 2B)
- SYT8 (synaptotagmin 8)
- SPRR2A (small proline rich protein 2A)
- FAM25A (family with sequence similarity 25 member A)

Gene list: Epithelial cell:Cornea
